Organism: Rattus norvegicus
Source: Rat Genome Database disease ontology annotations
Evidence codes: ISO sequence orthology

Genes annotated directly (1):
- Sprtn (SprT-like N-terminal domain): ISO from ClinVar; ISO from OMIM

Disease: Ruijs-Aalfs syndrome
A syndrome characterized by genomic instability and susceptibility toward early onset hepatocellular carcinoma that has material basis in homozygous or compound heterozygous mutation in SPRTN on 1q42.2.
Identifier: DOID:0111264
Synonyms: progeroid features-hepatocellular carcinoma predisposition syndrome; RJALS
Parent terms: is a autosomal recessive disease; is a syndrome; is a progeria; is a hepatocellular carcinoma; is a Genomic Instability; is a Growth Disorders
